ZNF844 (zinc finger protein 844)
Homo sapiens, ChEA3 tissue library, lung

Content: genes co-expressed with the factor in samples of this tissue

Co-expressed genes (300):
LRRC57, ZNF793, ZBTB8B, ZNF556, KIR3DX1, KIF6, ZNF8, ZNF506, ASPA, NANOG, ZNF665, RPS6KA5, ZNF562, KCNB1, C4orf36, RP11-307A17.2, ZNF383, RILPL2, ADCY2, ZNF850, ZKSCAN3, CCDC30, CA5A, C15orf40, CCDC122,
CYB5R5, ABRAXAS1, FAM221A, MGAT4C, NIBAN3, SLC35E3, GALR1, ZNF788P, PDE12, ZNF713, MRPS17P1, CHST12, CHRNA7, ZNF99, TCF23, CFAP92, ZBTB8A, MCF2L2, PEX26, ACBD7, CNKSR3, ZNF519, TAF8, ZNF445, RGMA,
ACOT11, METTL21A, HINFP, MTRFR, SLC24A4, UNC13C, RP11-10O17.1, ZNF891, RP11-308D16.2, CEP43, TTC7B, ZNF382, PCDHA4, EYS, GYG2P1, ZNF670-ZNF695, DRAXIN, SLC28A2, TRIM73, ZNF667, HELB, ZNF493, EFCAB12, MYO15A, XKR9,
ASB3, NPFFR1, RP11-74M13.4, WTIP, INO80C, TCEANC2, MYLK3, ZNF674, CATSPERG, ZNF431, PKD1L2, CRYBB2P1, CFAP97D1, RASGRP3, LRRTM4, OPRM1, GADL1, A1BG, CCDC125, CLN5, HEMK1, KIAA2012, SNX29P2, GPALPP1, TBC1D32,
RP1L1, TMEM212, KLHL33, HERC2P8, AC008565.1, SCAND2P, CFAP69, KCNK6, MAB21L3, UNC80, HTN1, CTC-281F24.3, AGO3, GABPB2, AL023806.1, DPY19L2P2, RP11-153M7.3, RP1-76C18.1, ZNF273, ZNF429, RDH16, L2HGDH, RP5-1000K24.2, RP11-192H23.4, PGM5P2,
ALG11, SHC4, ABCA9, GNRHR2, ZC3H11D, ZSCAN30, LINC02898, XKR4, NXNL2, MPV17L, ORAI2, ZNF471, STK33, SULT1B1, HERC2P5, FRRS1L, MED9, MTO1, LDHAL6CP, ADAMTSL3, FEM1A, ZNF347, ZNF426, CYSLTR1, APOL4,
ATP6V0A2, GLIPR1L2, TCAF2, TMEM182, ZNF37BP, FAM228B, HTRA4, GSG1, MROH7, CYB5R4, CACNB4, RASEF, RAD51D, FAM47E, DRC8, ZNF766, C4BPB, SPATA6L, REXO1L1P, OR4A14P, PDE6A, GRAMD4P3, ACSM2A, INTU, OR7D2,
FBXO48, ZNF585B, NEGR1, DISP2, ERVW-1, ZNF225, AC008072.1, SHISA9, ATP9B, POTEC, C5AR2, OPHN1, SERPINA10, C3orf70, ATXN3, EPPIN, KIAA1328, BBS5, RP11-536C10.3, EFCAB3, SLC27A5, OPRD1, ATP10B, KPNA5, ZNF785,
AP002962.1, SLC38A9, PCSK7, WDPCP, ZNF200, ABCC9, USP33, DCDC1, CDKL5, CYP3A5, SFXN2, CYB561A3, RP11-111M22.2, ZNF527, GSTO2, PARP15, TYRO3, RP11-586D19.1, C2orf81, CES3, TBC1D8B, CCDC169, TCTN1, TRPM3, EFCAB11,
SLC13A5, SPTLC3, FGF13, PATE4, RILPL1, TOGARAM2, FTO, UTS2B, NOS1, TSSC2, TMEM192, FAM227A, RP11-402K9.1, TMEM45A, CCDC90B, RP11-9J18.1, C12orf60, HTN3, CFAP54, ORC4, CACNG8, PEAK1, CECR7, PSPN, ZNF765,
SPINK9, XPNPEP3, BLOC1S6, MIPOL1, ADH4, CT476828.20, AP1M1, ANKLE1, CRX, ZDHHC15, FSIP2, SPC25, DUX4L26, SCART1, PLEKHD1, DNM1P46, CT476828.21, CT476828.5, FAM241A, RP11-526A4.1, SLC9A4, PACRGL, USH2A, GTF2IP13, SLC22A25,
ODF2L, ZNF19, C2CD3, SLCO1A2, CYP1A2, HSD17B2, CAPS2, RP11-455G16.1, DYNAP, RP11-47I22.4, OR7E94P, DUX4L19, CDH8, AC156455.2, SPP2, STARD8, GOLGA8R, EFCAB6, TPTE2P2, IGHVII-30-43, SRD5A1, MMS22L, DMAC2L, HAMP, STK3
